Organism: Homo sapiens
Source: Harmonizome dataset GWASdb SNP-Disease Associations
Set type: disease
Association: gene-disease associations by manual GWAS curation
Measurement: genetic association by data aggregation from genome-wide association and other genetic association studies

Genes (1640):
HLA-DRA, TMEM258, FEN1, HLA-DQB1, HK1, TSBP1, INS, MYRF, MTNR1B, CDH13, TOMM40, PRRC2A, APOC1, C6orf47, HLA-DQA1, NOTCH4, PPT2, BAG6, HSPA1L, TNXB, FUT6, HLA-DQB2, GTF2H1, VWA7, RNF5,
TAP2, FN3KRP, HLA-DOB, ARAP1, MICB, HSPA1B, ACADS, PYROXD2, CFB, SLC44A4, MADD, FUT8, WHR1, C2, MSH5, APOM, GCK, HFE, MCM8, LIPC, HECTD4, ABCB11, BTNL2, DDX39B, FADS3,
ACADL, TMEM150B, FADS1, TMPRSS6, LEPR, HPS5, CPS1, IL6R, SERPINA1, NALF1, CDKAL1, ANK1, HNF1A, NUBP2, ADIPOQ, KCNQ1, NECTIN2, GCKR, MGAT5, SCD5, TNFSF13B, PNPLA3, LPA, IL2RA, SH2B3,
SORCS2, G6PC2, LEPROT, APOE, MYO9B, SYCP2L, GLS2, ABO, RAB3GAP1, SPTA1, GTF2IRD1, ERBIN, HPS1, OXR1, ATP11AUN, CMTM8, SYNPO, SVIL, SYNE2, DAGLA, RBMS2, SLC26A9, B3GAT1, UIMC1, SPRYD4,
YKT6, RPS26, STK32B, SLC30A8, LOC339622, LOC100507389, TCF7L2, TSEN2, FADS2, CRP, CETP, BUD13, CYP4F2, KLHL14, AQP9, ERBB3, PCSK1, PCIF1, IGF2BP2, ZNF335, FOXO3, SAP30L, GLIS3, NKAIN3, CHST11,
SPARC, SCN2B, CERS4, ADGRL3, TNFRSF11A, LY6G6C, UGT1A10, SLIT3, ELOVL2, GPANK1, SLC9A9, SERPINE1, DHRS11, PPID, NCKAP1L, CYP4F11, GRIK2, SETBP1, HRH4, IGF2, RAB3IL1, CSMD1, NTAN1, PLTP, PTPN2,
LOC100507144, ASIC2, HKDC1, CTNNA3, KIF26B, TTC39B, DGKB, TNS4, ATF6, BRAF, P3H3, LMO1, SGCZ, SLC1A4, LDHA, AGPAT1, CLPTM1L, NTMT1, ADCY5, OFCC1, MAP7, ASAP1, SLC6A1, LINC02389, CTNND2,
BEST1, CMIP, PRR11, CD58, OPCML, RSPO3, NUDT8, MSRB3, FTO, HMGCR, NRXN3, MINDY2, SKIC2, RBM47, ADRA1A, ST3GAL1, NAV2, APOA5, RAB6B, TMEM132D, MAEA, MACROD2, CNTNAP2, CCDC6, ALK,
ZNF441, QSOX1, FTH1, BAALC, RORA, COBLL1, ST6GALNAC5, CTSH, LOC646736, USH2A, SLIT2, MARCHF1, CAMK2D, TVP23C-CDRT4, GRAMD1B, HMGA2, PTGES, MYH11, PRKN, PDE3A, SLC16A9, ROR1, SPOCK1, RYR2, MANBA,
ASTN2, RPS6KA2, ANKS1A, ATP10D, HELQ, PRIM1, BRSK1, ADAM10, UGT1A6, ZPR1, TMBIM4, WWOX, BACH2, PDXDC1, ZNF626, SPARCL1, IFNGR1, CHN2, BCAS3, DTHD1, SLC38A7, CYP4A11, PAX9, NPAS3, GGH,
MTUS1, SORBS2, PPP2R2C, PPM1H, N4BP2, ABCC8, UBE2D3, ZNF385B, TBX10, KCNK17, TTC39A, CSMD3, SRL, SLC44A3, ALG14, LOC100506023, PRMT8, SAA1, ATP6V0A4, CLEC16A, SPRED2, SEZ6L, FBXL7, CDHR5, WDPCP,
CHIT1, ALDH3B1, SLC9B1, WFS1, DNER, NCAM1, NAA25, CDKN2B-AS1, C8B, PTPRD, TMEM229B, APOB, RBMS3, GSPT1, C4orf50, ARMC2, NDST4, LINC00578, IPCEF1, ZDHHC19, FXYD1, DPF3, CTLA4, MYO5B, ADGRA3,
TBCA, SLC25A37, PTPRT, PLG, TTC12, LOC400682, MGAT4C, CPAMD8, PRAMEF12, NCOA1, ITGA9, SYT17, RTF2, DIRC3, DCC, ANP32CP, RHBDL2, DHRS3, EHMT2, HLA-DQA2, C6orf15, BRD2, CUX2, TCF19, HCP5,
TIMP2, SH3BP5, ZBP1, WWC1, LOC643770, ITGA8, TIMP3, PRICKLE2, LARGE1, LDHC, CEMIP2, LIMCH1, PLXNA4, LOC100128714, RFC2, DPP8, PTPRM, MICA, COL26A1, LIN28B, BICD1, RNF212, PDE10A, GBE1, PDSS2,
TDO2, BACE2, UGT1A7, VPS37C, FOCAD, AGER, FXYD3, DSCAML1, MYO19, CLTCL1, TMEM201, RIMS1, TCP11, NLRP3, MRPL33, CAPN2, GPSM3, CFAP47, TLL1, MCTP2, MAK, ZNF483, STK40, DAB1, ABCA13,
AKAP12, GRIA4, KALRN, MKKS, SMARCA2, LOC100294145, REV3L, CRY2, CNOT1, ZBTB20, SLCO1B1, HLA-C, PKD2L1, LMO7, HLA-B, PON1, CCDC154, SLC25A1, DOCK7, ASH2L, ZFR2, RPLP0P2, CELF2, LDLR, RASGRP1,
PKD1L3, PHGDH, IFIH1, TLK1, PMFBP1, TAT, SLC16A10, AMN1, FLOT1, SNX17, AP1G1, JAZF1, APOC3, PHLPP2, CD5, PSORS1C1, KANSL1L, THADA, ESRRG, CELSR2, SLC14A2, KSR2, HPR, APOA1, HCG18,
RXRG, GNL3, ALG6, FRMD4A, DHX38, PPM1K, MARVELD3, CD6, RNF181, ABHD16A, SKOR2, PBRM1, SYT7, SLC12A1, MLX, MLXIPL, TRPM1, LOC100287329, TEKT5, POU5F1, LOC157273, FSTL4, LPL, HLTF, SCN7A,
KLKB1, MUC21, BCAS1, POLG, PLA2G4C, BAZ1B, TBL2, BLTP1, MYO1E, GSDMB, SSBP3, QSER1, RRN3, LOC100132529, SLC16A13, SLC2A2, GPN1, ACE, RPS11, USP53, HOGA1, AGBL1, RNF39, IST1, GRIP1,
SHOC1, ZNF512, AFF3, SPATA31H1, EFR3B, BCL6B, MUCL3, UGT1A8, FNDC4, DPYSL5, PF4, ZNF821, ATXN1L, KNOP1, ITPKB, WNK1, CORIN, OLAH, MID1, DLG4, BNC2, UGT1A3, GIPR, ABCF1, SPINT4,
PLEKHA6, BCL7B, PEPD, SKAP2, USP1, MAGI3, MMP9, DNAJB3P, PSORS1C3, SLC60A2, TENM2, CPT1A, DNTTIP1, UST, SYNPR, SLC37A3, TIMELESS, FCRL3, SIRPG, ALMS1, TM4SF5, HNF1B, RBFOX1, ZNF91, CAMTA1,
FZD9, SGF29, ELP5, TRAF3IP2-AS1, ADAMTS3, COL1A2, ARHGEF6, LOC100128028, EXT1, RNF111, NEGR1, AP3S2, CEP350, CD69, SMOC1, RFC5, GPC6, TAP1, HPSE2, TGM4, GALNT18, CHD6, MIP, PRKD2, ABCA1,
PAPPA, ARID1B, CDC123, SLAMF1, POLR1H, MAP3K15, LY6G5B, F12, KCNJ11, LCORL, ERBB4, PRKCQ, PRKCE, CLEC3B, SFI1, PSRC1, HMG20A, DOCK4, BABAM2, TTC4, TRIM31, TENM4, PSMB8, NOX4, TYK2,
TDRD3, CCDC85A, TREM2, MEG3, ITPR2, TGFBR3, GABRB3, TRIM40, PCDH9, LY6G6E, SLC6A12, BMAL1, PRC1, ZFAND3, GPSM1, HNF4A, CALHM2, HCG23, ATP6V0A2, SCARA5, OASL, PPP1R18, IZUMO1, MYH9, APOC1P1,
FAM107A, UBE2E2, MYL1, EXO1, NLRP11, PCDHA9, GALNT2, CD226, TP53INP1, DNM3, STAT4, C12orf43, CLU, PPP1R37, IL7R, THRB, LPAR3, VARS2, IGF1, CCNQ, UBASH3A, DMGDH, KNG1, SLC39A11, NCALD,
SLC12A9, TNKS2, SLC22A3, TH, TRIP6, LAMA1, ST6GALNAC3, MLEC, C11orf65, ANKRD30A, SRR, SGSM2, ATXN7L3, COL9A1, RPSAP52, BCO2, ADRB1, HCG9, SPPL3, PIK3C2G, PDGFC, COL4A2, FCMR, CADPS, BMAL2,
ZNF101, CRTC1, CAPSL, EFCAB8, PIGR, KIF11, GRK5, CNTN6, HLA-DPA1, ANKLE2, MRPS35, TBC1D9, LRRC8C, GAB2, GAB3, FGF21, PNLIPRP2, ZNF600, LOC728755, HCG26, VGLL4, IL18, ADAMTS9-AS2, LINC00347, ABHD3,
BEGAIN, TRIM66, UAP1, UNC119B, RALYL, GLDN, TRPM3, RAB5C, ANKRD28, ST6GAL1, KCNJ1, ZBTB38, VWA2, ZNF536, SEPTIN14, ACOXL, ZMAT4, GRID1, WDR72, CERS6, FBN3, KCNK16, SGCG, LOC100506403, ILKAP,
RBM6, CNTNAP4, MSMO1, HAO1, IL10, NLGN1, DNAJC25, HYDIN, LPAL2, PSKH1, LY6G5C, LOC100505710, DPCD, LMBRD2, ANKS1B, ARPP21, PPARGC1A, RNF185, RGL1, SIM1, NELL1, TNFSF18, SYNE1, GRM5, PLAA,
NPRL3, IL24, CPEB1, METAP1D, TSGA10, MRPL30, SYT9, ARL15, KLHDC8B, SDHAF4, RREB1, LIMK2, PMPCA, APOC4, DPYD, NGDN, ABAT, MORC1, DUSP16, FARP1, LOXL2, NOTCH2, DLG2, VPS26A, RBMS1,
STK4, LTA, DAAM2, ATP9B, PPIL6, BBS9, ST14, LST1, PTPRG, BMP6, GPRC6A, CLEC2D, NUSAP1, KDM3B, LTA4H, LOC400706, EHHADH, CTIF, NCSTN, AP3B2, DGKD, AMPD3, NAV1, LOC100287290, SEMA5A,
PHF21A, SRRT, SLC17A5, YME1L1, HCK, MAGI2, SNORD48, MSH3, IGSF5, DPEP2, NCOA5, SLC36A4, SHC4, TAFA1, PHF2P1, ZP1, MYO6, CYP4F3, MYH15, GRB10, NRG1, HLA-DPB1, OPN5, LOC339166, C1QTNF6,
INPP4B, PIP5K1B, HERC1, TSHZ2, UGGT1, SUGCT, CGNL1, RADIL, KPNA3, PPARG, PLD1, CNIH3, ST6GALNAC2, AOPEP, FBXL22, LRP1B, PDE4D, ADGRD1, CRACDL, CYP4V2, VPS13C, GPC5, EEFSEC, AKT3, ATP2B2,
CPEB3, ENOX1, LDAH, ATM, CFAP44, SLC9B2, GDAP1L1, SV2B, SYN2, AGPAT3, SNX7, OLFM2, ZNF664, RUNX1, BANP, AHI1-DT, NPAT, MGLL, PNP, CNTLN, BCL3, ADGRA2, LCT, ECE2, NOSTRIN,
GCC1, THSD4, UVSSA, ARHGAP15, PCNX2, MYO3B, CYP19A1, FGF12, PGM1, NR3C2, SORL1, DNAH2, JAZF1-AS1, AKAP6, FYB2, IL2, C3orf85, NFATC2, TLE4, DARS2, ZSWIM3, STIM2, PDZRN3, SPAG16, CTNNA2,
BEST3, HPS4, TMEFF2, PRIM2, ZFP36L1, TMEM163, CALM2, SULF1, ACKR1, EIF4A2, SASH1, BST1, TNNI3, CUBN, SSU72, IDE, SOX7, CDC5L, GLIS1, EIPR1, AQP4-AS1, ADCY2, FAT3, AHI1, AGXT2,
GABRA4, TACR3, NTSR1, MAML2, TMEM266, RFK, MAP3K1, TEX12, BORCS8-MEF2B, SYT1, NR1I3, GCNT1, KIAA1217, MS4A6A, SHISA9, BTG1, PDE1C, DDC, SRGAP1, HHLA2, CCDC88C, ROR2, SLC1A2, RARRES1, CENPW,
LOC100506532, CACHD1, KIRREL3, UBXN4, CNTN5, KDM2B, SLC22A23, ALDH1L1-AS2, RHOU, B3GALNT1, IQCH, ARHGEF7, FLJ32955, RNF10, GAS2, ADGRB3, FOXK1, LRRC4C, ADGB, ETS1, MALRD1, GABRG3, PDE8A, SPATA16, ZBTB16,
PDE4B, TOMM7, TSHZ1, NTRK2, MYO5A, SELENON, FOXN3, RETN, PALM2AKAP2, CENPM, ADAD1, CACNA1D, CLSTN2, DYNC1H1, UNC13C, PPARD, PVT1, SNRPN, CARS1, CD2BP2, EXD3, MGST3, TAFA2, FHIT, SDK2,
PLXNA2, PDLIM5, HTR4, HECW2, PUS7, TBC1D10B, ABTB3, USP3, HTR7, HDAC9, AKR1E2, KLHL42, AGAP1, STEAP1B, SNX29, DPP4, RGS7, SLCO3A1, SCARB2, ZFYVE28, MTARC1, CCBE1, NTN1, CACNA1C, SLC66A2,
TFIP11, FYN, SORBS1, CACNG2, CNTN3, ATP11B, MECOM, SRPK2, PTH1R, ZNF804B, KCNMB2, DDX4, CWF19L2, BPI, CCNJL, PTGFRN, CREG2, PDZD2, ZNF615, CASR, TXN, PCSK2, ZFHX4, RGS6, PRDM5,
TNRC6A, SGIP1, ABCA4, ACHE, SYK, PTCHD3, CCDC102A, SLC2A4, TCERG1L, PITRM1, PIWIL4, SHROOM2, OPRM1, EP400, SPECC1, ADGRV1, FST, TNRC6B, NEDD4L, POGLUT3, VAV3, NTM, LINC00486, ANTXR1, CREB5,
RNF44, PTTG1, HIVEP2, LAMA2, MAGI1, CLPTM1, LOC100288798, SLC24A3, GNLY, NRIP1, CLIP4, ARGFX, KCNQ3, LDLRAD4, CFDP1, LOC388813, LRRTM4, SLC13A1, CACNG3, MBOAT1, SRP68, XXYLT1, SRPRB, PARD3B, TTC7B,
DNAH8, SYN3, VPS13A, PEX5L, HIGD1C, ANKH, CR2, PDE3B, NKX2-1, TMPO, SAMD12, HIVEP3, USP12, NMNAT2, LINC02898, COL4A1, CCDC33, ZNF239, RGS17, CPVL, STK32C, PIEZO2, SLC10A6, ELMO1, CHUK,
ZNF695, UNC5C, CR1, PER3, LYRM4, OTULINL, APP, NTMT2, PFKP, DLGAP2, NOX5, DOCK5, STUM, ICA1, RIMS2, PLS1, NMU, ACP7, SULT4A1, SH3BP4, LPIN2, PRR22, MPHOSPH6, RPL6, PREX2,
PRR14L, TRAFD1, CCDC92, PRLR, CAPZB, SUPV3L1, ZFAND6, DSG3, CNTN4, NRG3, KIAA1671, ZNF608, PSORS1C2, VAV2, PCSK5, FOXP1, TSPAN5, MAPK14, BANK1, SYNE3, LRMDA, CCDC175, BCL2, KIF16B, GRIK4,
NOD1, VCAN, TMEM108, ALX4, IPPK, PDE6C, ABCA8, MYO16, CDC6, GLRA3, DAPP1, PICALM, HEPACAM, MED27, LOC100507205, DOK6, PRKG2, IL1RAP, NUDT21, GPA33, TNFRSF1B, COL13A1, RYR3, KCNAB1, RAPGEF1,
AMZ1, SAMD5, EXT2, CDH12, ANO2, PDE4A, SLIT1, FHOD3, CTSB, TMED7-TICAM2, LMX1B, MAN2A1, ARHGAP26, RFTN1, BMPR1B, ZNF8, SSR3, MAN1A1, SLC24A4, PHTF2, LRP11, ABCA7, SRBD1, DSG4, ST6GAL2,
VAX1, CFAP53, MMP26, ARHGAP42, ZNF451, PEAK1, CHODL, BCAT1, GABRE, COX7B2, EMSY, NTN4, TBC1D22A, HORMAD2, TEX41, KCNJ6, TBC1D31, SPEN-AS1, ALS2, BRD7, ME3, HLA-DRB1, TBL1X, TBC1D14, HECTD3,
SANBR, MAP3K11, GRIK1, PRR16, SLC12A3, ATRNL1, TMEM260, SH3RF2, SMYD3, PTEN, PGPEP1L, GULP1, PDE5A, ABCC4, LOC399715, MPPE1, TBCD, LHX6, KIF17, SUCLG2, APLF, TRPC1, NFIA, PCNX1, IQSEC1,
BBOX1, EMBP1, TLE2, ADAMTSL1, VKORC1L1, TIAM1, EYS, ITPR1, ADAM12, SHISAL2A, PANX1, MPRIP, PYY, RETREG1, ATP8A1, BEND3, THSD7A, NAALADL2, ACOX1, CFAP100, ATXN7, BCL11A, LAMC2, ELMOD3, TMED3,
EPHA4, IQCJ, USP45, AP4B1, STT3A, ZNF365, SLC35F1, SH3YL1, MUM1, TINAG, CFH, UBE3C, TTC23L, ABHD17C, NXPH1, DAPK1, PTPN11, KNSTRN, NUTF2, CFAP221, LY96, SLC12A8, DYNC2H1, DIPK1B, LOC643542,
DDOST, NEBL, MAP3K20, LOC646730, C8orf34, SARDH, COL18A1, NIBAN1, PIGL, PRKG1, HAPLN1, FBXL17, CERS3, KAZN, CAV2, HOMER3, GPM6A, KLK14, PTPDC1, CFAP61, CTSA, ANKRD50, SAA2, PLEKHA2, RNF8,
IQGAP2, SLC20A2, SLC8A1, FEM1C, SPEN, HERPUD2, ZNF350, ANK2, PRCP, IL34, LY86-AS1, FDX1, NETO1, KCNJ15, KCNN2, MAML3, EPHA3, DCDC2, ZNF71, CORO1C, P4HA2, SLC25A26, SCAI, NPHP3-AS1, GPR20,
FLI1, LINC01194, GRM4, GRK3, NCKAP5, MICU3, JAKMIP1, RNLS, RTL1, DSCAM, KLHL1, NAV3, LOC643339, SLC6A13, GEMIN4, XPNPEP3, BCKDHB, ESPL1, AJAP1, TTC41P, GPATCH1, REXO6P, DNAH9, COX4I1, TMEM135,
MAP3K13, CBFA2T3, PUS10, NR5A2, DMD, PHACTR1, ALPP, KRT71, FGD3, THOC5, MARCHF11, ZCCHC14, PINK1, DAZAP1, TSHR, EML6, PLEKHG7, COL19A1, ACER2, TSPAN15, TAFA4, ABI3BP, XYLT1, VSIG10, WDR93,
XIRP2, CYRIB, HS2ST1, MACF1, FUT2, ASB7, TTC38, ZNF836, ENO4, PDE8B, PRKCA, IQGAP3, RANBP3, C7, IL1RAPL1, HRH1, ODF1, PLOD2, ERO1A, FITM2, SEMA6D, EYA2, ZNRF3, BCAR3, ERG,
LEKR1, NFIC, PARP4, CD28, LOC339529, CRYZL1, ENTREP2, SLC6A20, KCNN3, GP6, ISM1, ADAMTS9, SMS, MITF, TNFRSF21, IL12RB1, LRRC41, DNAH11, PRR5, TULP4, IKBKB, TXNRD1, MIDN, LUZP2, TUBGCP6,
WLS, BRIP1, THSD7B, SNTB1, TMPRSS15, CPPED1, NT5DC1, ANKRD53, ZDHHC21, CCDC60, APOLD1, CDH17, CNGB3, PRDM2, PGBD5, DNAH7, TMEM170A, D21S2088E, FLVCR1, TFAP2B, SEC16A, GPHN, MEGF10, MIR100HG, OTUD7A,
AFAP1L1, GALNT10, B4GALT6, LHFPL6, PLCB4, CRYBA4, CAPN9, UBE2G1, GRIA3, SLC25A21, TTC13, RNF149, KCNK3, MIR31HG, FBXW7, GNAO1, ADA2, EXOC2, KCTD19, PLEKHG4, OSBPL3, BIN1, BASP1-AS1, PLA2R1, CACNA2D4,
RPL3L, OR2L13, DYSF, RPP30, INPP4A, KCNA2, ACACB, MAP3K5, PLB1, MRPL1, GJA5, HTR5A, AHNAK, CDH23, GSG1L, SLC6A6, CDH11, PGLYRP4, PPFIA2, JKAMP, SAMD3, SDK1, ITPR3, TCP11L2, SGSM1,
NKAIN2, RBM18, RUNX2, WDFY4, DPP10, LOC100505498, GREM2, GJA9-MYCBP, DOCK8, HS3ST2, LOC100506869, NOL4, RNF150, RELCH, SGK1, PALLD, PTPRN2, SPATS1, TSLIG3C, DYNC1I1, MAD1L1, TMEM120B, CLUL1, TBC1D15, TMEM63C,
MFAP5, RNF34, NRXN1, TFRC, CHL1, EFR3A, KANSL1, PDSS1, LRRC36, SCOC, SH2D4A, ABTB2, COLEC12, PAX2, TNIP1, MED11, GABRG1, LOC645513, EPHB2, EDIL3, RNF220, CDYL2, TGFBRAP1, DENND1A, SACK1H,
JAK1, MSH6, TBC1D1, CASP8, LOC100129345, ZNF202, RNF17, VTCN1, SIK3, PHACTR2, SNHG28, CYP2U1, CENPL, NCOR1, MICOS10, LARP1B, ENPP5, TDRP, GAP43, TSPO, ARPIN-AP3S2, LOXHD1, PLIN3, ALB, HPF1,
LOC284661, TSPAN8, LDLRAD3, SNX10, L3HYPDH, PVR, KLHDC4, CDA, CFAP144, SLC4A5, ITGB3, GRIN2B, KCNMA1, DEF8, MRPS33, LPP, DCHS2, CDH20, TMF1, AUTS2, CNBD1, ARL5B, PBLD, TTC19, PPFIBP2,
LMCD1, IL15, SNCAIP, DDX31, RALGAPA2, EFTUD2, MYO18A, STARD13, SPNS3, PRTG, FABP2, ATP8A2, EFNA5, MEIS1, SPTB

Gene list: diabetes mellitus
Link: http://jjwanglab.org/gwasdb/gwasdb2/gwasdb2/go_trait/DOID:9351
